Organism: Mus musculus
Source: miEAA, miRWalk GO mature

microRNAs (36):
mmu-miR-103-3p, mmu-miR-106b-5p, mmu-miR-107-3p, mmu-miR-124-3p, mmu-miR-125b-5p, mmu-miR-130a-3p, mmu-miR-136-5p, mmu-miR-149-5p, mmu-miR-15a-5p, mmu-miR-17-5p, mmu-miR-181a-5p, mmu-miR-184-3p, mmu-miR-190a-5p, mmu-miR-19b-3p, mmu-miR-1a-3p, mmu-miR-200a-3p, mmu-miR-20a-5p, mmu-miR-223-3p, mmu-miR-26a-5p, mmu-miR-297a-5p, mmu-miR-301b-3p, mmu-miR-30e-5p, mmu-miR-31-5p, mmu-miR-324-3p, mmu-miR-324-5p,
mmu-miR-326-3p, mmu-miR-340-5p, mmu-miR-362-5p, mmu-miR-425-5p, mmu-miR-451a, mmu-miR-466h-5p, mmu-miR-541-5p, mmu-miR-758-3p, mmu-miR-7b-5p, mmu-miR-9-5p, mmu-miR-93-5p

microRNA set: GO0001570 vasculogenesis
